# ICK (ciliogenesis associated kinase 1)

Organism: Homo sapiens
Source: KEA3, STRING library
Content: functional partners from STRING

Associated proteins (528):
TMTC3, SPO11, TTR, HMOX2, CCNH, ARPP19, SMIM1, CHD7, CCDC85A, WDR19, CYCS, NBPF12, BBS2, ABHD17C, RPA4, GNAO1, GNAL, MKS1, IFT20, HDAC8, SIRT1, TP53, DGKD, MOK, NPHP4,
SCAF8, MELK, PLD2, DECR1, BCAR1, CD80, INTU, ADRA1D, IFT52, CACNA1B, DMP1, SLC2A13, ADGRB3, MAPK15, PREX2, IFT22, ANGEL1, LGI2, HUNK, INPP5B, MBP, CCNB1, IFT140, FKBP8, GNAI1,
RP1L1, BAG2, MAGEA1, IL6, UBQLN1, GARRE1, MLC1, GNA14, CACNA1G, MUCL3, KIAA0586, PPIAL4D, CENPL, ZFP14, LRRTM2, PSMD1, WDR38, FMNL2, HORMAD2, RSPH3, BBS4, NRBP2, ZNF432, PELI1, A4GNT,
TRAM2, TEX2, KIF19, HORMAD1, CKMT2, SP1, CDK18, GCLC, CAV3, ZNF264, KCNA2, HDAC1, KCNK7, PRPH2, FCGR3B, ARL13B, CDK16, PPP2CB, LLGL1, F7, GNAT3, TEX35, CDK2, SIN3A, ZNF516,
SLC2A10, IFT57, KIF3A, GNA12, GNAT1, PLK1, C19orf44, VSIG10, GNA11, TRIB3, DISP3, SCN4A, RANBP2, CTNNAL1, IFT74, IFT80, CDK4, KCNB1, HCAR1, KLK15, BAG6, FOCAD, JHY, BBS7, AUNIP,
ARL3, AMIGO1, KCTD1, MFSD2B, DYNC2I2, NCOR2, CLPP, BBS9, TSGA10IP, RCC1, PHF20, CDK17, DYNC2H1, LRFN2, GNAI2, TSN, GP1BA, ELFN2, SLC2A6, IFT70B, C1QTNF7, IFT43, WDR35, RAB13, MECP2,
MCM3, ADCK1, PLLP, HEXIM2, RPTOR, TPT1, SLC2A12, SLITRK1, SCN2A, DUSP15, LETMD1, SLC23A2, CDK3, GNA13, GSE1, TTC21B, CCNK, SMARCA4, DEPDC1, CD8B, IL1R1, DARS1, SIN3B, IFT46, FTCD,
CCNC, OAT, KMT2E, MAPK6, ORC3, ZBTB26, KCNE1, CKMT1A, KLHL41, RAB26, MAPK11, PPP1R18, MCM5, PUM3, RIPOR2, TRIL, TCN2, CCNT2, FOLH1, ATR, A1BG-AS1, DUSP23, IFT56, TRO, FN1,
B9D1, MCM7, CDK1, ALB, KCNE4, GSTA5, TBL1XR1, CDKL4, CRISP3, CDC14B, C6orf58, LRRC1, KIF3B, MARCHF4, ZC3H3, IRF6, SFI1, LAG3, WDR13, COPS2, HPGDS, RPGRIP1L, WDR17, IFT88, HDAC3,
GSTA2, DCDC2C, AAK1, PELI3, DCDC2, MAPK7, ORC1, AKR1C1, ZNF641, MCMDC2, NOL10, MAPK3, EDN3, GNAI3, PFAS, CCNT1, MLEC, MYC, RPA2, DYNLT2B, ORC2, CDKL5, F2, MFSD12, FOXJ1,
PNKD, SCN9A, ACKR1, GNAZ, PSMD11, CDKN3, HDAC2, GP9, PNLDC1, TMEM14A, PLEKHG5, SHC2, ORC5, GALK2, CFAP20, HIC2, GYG2, GSTA1, ARID3A, FMNL3, FBXO9, AMN1, PSMC6, GAPDH, ANKIB1,
VWF, TMEM41B, POGLUT1, TNRC18, LOC102723475, C2CD4C, TCF25, ADGRA2, ACAA1, NCOR1, PIEZO1, ZBTB21, ACYP1, CD247, PLK4, MTMR2, FAM217B, DCLK1, KIF6, ADCY3, NDUFS5, SLC2A8, BRSK2, CC2D2A, LPGAT1,
PHACTR2, CLPB, CDC7, FOXL1, KRT7, QPCT, RAB5A, SCN5A, RAB8A, FHIP2A, MFSD2A, MGAM, NOTO, IL2, DCDC2B, SSTR3, MAPK14, DYNC2I1, ZNF490, CDK14, ZCCHC8, ZNF208, ASF1A, ARHGEF7, DSG4,
PPIA, NF1, MCM6, CDC6, TMEM17, C1orf210, NEDD9, RMC1, DENR, DYNC2LI1, IFT172, BBS1, CCNB2, MYLK, CDK20, PELI2, WDFY2, A4GALT, GSTA4, ORC4, DHX32, ABCE1, MCM2, PSKH1, CCNQ,
RAD23B, EIF3I, DCX, ELOVL2, TGM6, IGSF3, UPF2, STIM1, PPIAL4F, PI4KB, PLA1A, GNAT2, MT-CO1, ZHX3, ZNF500, NR0B2, MCM4, ENSA, CHSY1, LRRN3, IFT70A, IBSP, DNAJB6, STK38, ZNF606,
ZBTB39, KDM6A, CAT, PSMA6, TMEM67, METTL3, CEP120, MAPK4, TBC1D15, TEN1-CDK3, NEK1, COIL, NUP188, CYP2B6, TOMM40, FAM120C, RNF157, BORCS6, KIFAP3, CDC14A, G2E3, PPTC7, TMEM185A, RP9, TINAG,
ESCO1, PDHX, EFHC1, NPVF, ZNF532, CC2D2B, CDKL3, EGF, DYRK1A, CHEK2, VCP, GNAS, LSM14B, BRD1, IFT122, LARS2, PRLH, RFX2, CPS1, DYRK1B, ADM5, ELOVL5, GLUD2, SMARCA2, ANKRD52,
CDKL2, PPIAL4G, SCYL1, PHLPP1, GSR, PPIF, ZBTB24, KRT13, DDI1, LEO1, SCYL3, TINAGL1, TBL1X, TTF2, TBC1D32, SLC9A8, MSI2, RELL1, ASF1B, GNA15, ANKRD28, EFHD2, HMOX1, LRBA, SLC75A1,
INS, KATNIP, CPSF1, MCM8, HEXIM1, GNAQ, CDK15, TSSK4, CKS1B, ZNF576, SNRPE, ZNF862, KCNA3, GCM2, PROK2, CDKL1, ARL6, PRDM10, SMYD2, CISD1, SLC35A1, CRISP2, GSTA3, SOD2, SIRT5,
SCN8A, NAALAD2, TTLL12, ZNF594, TFPI, EPX, MAPK1, CLK4, GNPTAB, ZCCHC2, MNAT1, IFT81, INPP1, MLLT3, SCAP, FUCA1, BRIX1, PPIAL4A, SEPTIN1, GRAMD4, UBE3C, ANKRD50, MAPK12, ELOVL4, LRRC15,
SYCP2L, KCNS1, RFX3, PLCB4, CSNK2B, GCM1, CDK6, BRS3, NEK3, BCO1, MAK, MCM9, IFT54, PTDSS1, LRRC4C, PLD1, SCN3A, IFT38, EIF5, C1QTNF2, TBC1D17, ZFP28, CRP, SERINC1, NUBP1,
STN1, PTPRK, RP1
